Organism: Xenopus tropicalis
Source: Gene Ontology annotations
Aspect: biological process
Evidence codes: IEA electronic annotation; ISS sequence or structural similarity

Genes annotated directly (4):
- amer2 (APC membrane recruitment protein 2): acts upstream of or within, ISS
- foxd1 (forkhead box D1): acts upstream of or within, ISS
- foxi3.2 (forkhead box I3, gene 2): acts upstream of or within, ISS
- smurf1 (SMAD specific E3 ubiquitin protein ligase 1): acts upstream of or within, IEA

GO term: ectoderm development
The process whose specific outcome is the progression of the ectoderm over time, from its formation to the mature structure. In animal embryos, the ectoderm is the outer germ layer of the embryo, formed during gastrulation.
Identifier: GO:0007398
Parent terms: is a tissue development; is a animal gross anatomical part developmental process
